Organism: Caenorhabditis elegans
Source: Gene Ontology annotations
Aspect: biological process
Evidence codes: IBA biological aspect of ancestor; IEA electronic annotation

Genes annotated directly (4):
- Y71H2AM.1 (N(6)-L-threonylcarbamoyladenine synthase): involved in, IEA
- W03F8.4 (EKC/KEOPS complex subunit TPRKB): involved in, IBA
- Y48C3A.18 (Threonylcarbamoyl-AMP synthase): involved in, IBA
- C01G10.10 (putative tRNA N6-adenosine threonylcarbamoyltransferase, mitochondrial): involved in, IEA

GO term: tRNA threonylcarbamoyladenosine modification
The attachment of a carbonyl group and a threonine to the amino group of the adenine residue immediately 3' of the anticodon, in tRNAs that decode ANN codons (where N is any base).
Identifier: GO:0002949
Synonyms: t6A biosynthesis; t6A biosynthetic process; t6A tRNA modification; threonylcarbamoyladenosine anabolism; threonylcarbamoyladenosine biosynthesis; threonylcarbamoyladenosine biosynthetic process
Parent terms: is a tRNA modification
